Organism: Homo sapiens
Source: Enrichr library Elsevier Pathway Collection
Set type: genes taking part in a curated pathway
Resource: http://www.transgene.ru/disease-pathways/

Genes (42):
- LIMK1 (LIM domain kinase 1)
- RHOA (ras homolog family member A)
- GNA13 (G protein subunit alpha 13)
- GNAI1 (G protein subunit alpha i1)
- ARHGEF12 (Rho guanine nucleotide exchange factor 12)
- NOS3 (nitric oxide synthase 3)
- ATP2A2 (ATPase sarcoplasmic/endoplasmic reticulum Ca2+ transporting 2)
- CNN1 (calponin 1)
- RASGRF1 (Ras protein specific guanine nucleotide releasing factor 1)
- IL13 (interleukin 13)
- LIMK2 (LIM domain kinase 2)
- PLCB1 (phospholipase C beta 1)
- BDKRB1 (bradykinin receptor B1)
- CAMK2A (calcium/calmodulin dependent protein kinase II alpha)
- CHRM3 (cholinergic receptor muscarinic 3)
- TBXA2R (thromboxane A2 receptor)
- SRC (SRC proto-oncogene, non-receptor tyrosine kinase)
- EDN1 (endothelin 1)
- VAV1 (vav guanine nucleotide exchange factor 1)
- IL17A (interleukin 17A)
- GNAQ (G protein subunit alpha q)
- PPP1R14A (protein phosphatase 1 regulatory inhibitor subunit 14A)
- ADORA1 (adenosine A1 receptor)
- ROCK1 (Rho associated coiled-coil containing protein kinase 1)
- HRH1 (histamine receptor H1)
- TAC1 (tachykinin precursor 1)
- CD38 (CD38 molecule)
- TACR1 (tachykinin receptor 1)
- EDNRB (endothelin receptor type B)
- TACR2 (tachykinin receptor 2)
- PTGDR2 (prostaglandin D2 receptor 2)
- GNA11 (G protein subunit alpha 11)
- HTR2A (5-hydroxytryptamine receptor 2A)
- ORMDL3 (ORMDL sphingolipid biosynthesis regulator 3)
- RYR3 (ryanodine receptor 3)
- GNA15 (G protein subunit alpha 15)
- NOX4 (NADPH oxidase 4)
- ARHGEF1 (Rho guanine nucleotide exchange factor 1)
- CYSLTR1 (cysteinyl leukotriene receptor 1)
- EDNRA (endothelin receptor type A)
- MYLK (myosin light chain kinase)
- ITPR1 (inositol 1,4,5-trisphosphate receptor type 1)

Gene list: Airway Smooth Muscle Cell Contraction
